# hereditary spastic paraplegia 18A

Organism: Xenopus laevis
Source: Alliance of Genome Resources disease annotations
Evidence codes: IEA electronic annotation

A hereditary spastic paraplegia 18 that has material basis in heterozygous mutation in the ERLIN2 gene on chromosome 8p11.

Associated genes (2):
- erlin2.L (ER lipid raft associated 2 L homeolog): implicated via orthology, IEA based on ERLIN2 (Hsa)
- erlin2.S (ER lipid raft associated 2 S homeolog): implicated via orthology, IEA based on ERLIN2 (Hsa)

Identifier: DOID:0070640
Synonyms: autosomal dominant spastic paraplegia 18; autosomal dominant spastic paraplegia 18A; spastic paraplegia 18A; SPG18A
Parent terms: is a autosomal dominant disease; is a hereditary spastic paraplegia 18
